# NFX1 (nuclear transcription factor, X-box binding 1)

Organism: Homo sapiens
Source: ChEA3, ARCHS4 co-expression library
Content: the 300 genes whose expression follows the factor's most closely across public RNA-seq samples

Co-expressed genes (300):
ADAM32, CFAP69, FRK, FBXO15, FAM228B, CCDC125, INTU, TIGD1, B4GALNT2, RPAP2, WDPCP, TMEM212, CCDC122, CLN5, HTN1, SHISA9, GADL1, KIAA1328, MIPOL1, WTIP, CCDC169, AKR1B15, SRD5A1, FSIP2, ATP9B,
ADAMTSL3, ACOT11, ASB3, ASTN2, CYSLTR1, ZNF670-ZNF695, SULT1B1, NXNL2, TMEM182, SPATA6L, SZT2, PCDHA4, MYLK3, SPTLC3, ZNF471, TEX9, APOL4, KCNV1, FCRL5, ZSCAN30, TCAF2, MYORG, ODF2L, TRAPPC3L, TPH2,
NEDD4, TTC7B, HLA-DQA1, SFT2D2, ZNF37A, KCNB1, ABCA9, CCDC144A, RASEF, REXO1L1P, PARP15, CAPS2, ZNF562, INO80C, ANKRD20A3P, MORC4, FGF13, ZNF37BP, STK33, CYB5R5, EPPIN, HELB, ERVW-1, BLOC1S6, OLA1P3,
POTEC, CFAP54, CYP46A1, IGFL4, ATXN3, ABCC9, HNRNPA1P54, EFCAB6, DDHD1, WHAMMP3, ATP10B, KYNU, MCF2L2, TOGARAM2, EFHC1, LDHAL6CP, TMEM45A, CYB5R4, ALPK1, HTRA4, ZNF780A, XRCC2, PEAK1, ZNF445, ZNF519,
ORC4, GSTO2, MPV17L, ANKLE1, PUS7L, RDH16, CCDC30, DNAJC10, CCDC144BP, GALR1, ASPA, DPY19L2P2, XAF1, C2CD3, SLC14A2, KCNE4, ANKRD20A8P, UNC80, ANKRD36BP2, SLC22A25, TCTN1, CYP3A5, ASB4, GPR137C, EFCAB12,
CFLAR, KIAA2012, DYNAP, FAM221A, TMC2, MTO1, GLIPR1L2, SLFN12L, KIR3DX1, AP4S1, ANKRD20A19P, GOLGA2P5, EFCAB3, GRAMD4P3, TTC34, OR7D2, DELEC1, GNRHR2, EYS, SHC4, SCART1, CMSS1, POU5F2, REV3L, PPIAL4G,
ZNF280D, METTL21A, FAM111B, CA5A, ZNF480, KPNA5, HTN3, FAM47E, DMAC2L, OR11A1, RILPL2, REL, KLRD1, PKD1L2, KRTAP2-5P, ZDHHC15, GSG1, OPHN1, VPS13B, GK5, NIBAN3, ZNF621, RPS6KA5, ZNF26, SLC35E3,
ABCA6, MGAT4C, ALG11, BCAS4, AGO3, PGBD2, PATE4, RBM28, POLR2J3, EPB41L4A, WHAMMP2, HLA-L, ZBTB8B, ROCK1P1, CECR7, TBC1D32, TMEM192, FOXL2NB, NPAP1, LCLAT1, PPP5D1P, LRRC57, MED9, RILPL1, SLC27A5,
UGGT2, GABPB2, HSD17B2, PCSK5, TPTEP1, STK3, ZNF774, LHFPL5, CCDC90B, ARL17A, OPRM1, ACSF3, RAD51D, PCSK7, ACBD7, MAB21L3, PRDM5, PGM5P2, SFXN2, WFDC1, STARD8, FAM227A, TBC1D8B, SHPRH, ZNF431,
ZNF793, MBD5, ARHGAP28, CFAP92, LPIN1, TEX35, CDC27P1, HCAR1, FOXD4L5, CCDC148, ZNF891, TSLIG3C, CRYBB2P1, CSPG4P12, TRIM73, SMG1, INTS6, ATP5F1AP10, KLF8, CNKSR3, CA5B, HYKK, FGGY, L2HGDH, KIF6,
NEGR1, CFAP221, TCEANC2, SLC9A4, IQCF3, CDKL5, USP33, USP8, ZNF506, ZNF8, SLC35D4, PRDM7, FER, GTF2IP7, SCAND2P, FAM120C, NPFFR1, SPEF2, UTS2B, NOS1, SMG1P1, SUCLG2P4, ZNF713, ZNF200, ZBTB37,
LRRC74B, ZNF587, ORAI2, SULT1C5P, RGPD5, CEP43, XKR9, MDM4, NUGGC, GTF2IRD2, TFAP4, A2ML1, KCNC4, SNX18P3, RAB6C-AS1, OPA3, LIMD1, GSTM2, STARD9, ZNF736, MRPS5, ZNF19, SKINT1L, XPNPEP3, SPINK9
